Organism: Mus musculus
Source: Mouse Genome Informatics, Mammalian Phenotype annotations of single-gene genotypes

Genes whose perturbation gives this phenotype (2):
- Six2 (sine oculis-related homeobox 2): Six2<tm1Gco>/Six2<tm1Gco> PMID:17036046
- Adamts18 (ADAM metallopeptidase with thrombospondin type 1 motif 18): Adamts18<tm1(KOMP)Vlcg>/Adamts18<tm1(KOMP)Vlcg> PMID:31242448

Further genes annotated to more specific terms (19):
Pax2, Ptgs2, Trps1, Fgfr2, Dlg1, Bmper, Krd, Mir210, Cdh6, Tcf21, Gdf11, Bmp7, Fgf7, Pbx1, Lifr, Bcl2, Gne, Gdnf, Ilk

Phenotype: abnormal nephron number
anomaly in the total number of the filtering units of the kidney; nephron number can be used as an index of the efficiency of ureteric branching and nephrogenesis
Identifier: MP:0011289
Parent terms: is a abnormal nephron morphology
Child terms with annotated genes: decreased nephron number (19)
